# Spemann organizer formation at the dorsal lip of the blastopore

Organism: Gallus gallus
Source: Gene Ontology annotations
Aspect: biological process
Evidence codes: ISS sequence or structural similarity

Formation of the specialized region at the dorsal lip of the blatopore of the embryo that acts as the main signaling center establishing the vertebrate body plan.

Genes annotated directly (1):
- RCJMB04_12m8: involved in, ISS

Identifier: GO:0060062
Synonyms: Spemann's organizer formation at the dorsal lip of the blastopore; Spemann-Mangold organizer formation at the dorsal lip of the blastopore
Parent terms: is a Spemann organizer formation
